Experiment (factor, PMID, method, cell type, species): MYCN 18555785 CHIPSEQ MESC MOUSE
Species: Mus musculus (genes given as human orthologs)
Database: ChEA3, literature ChIP-seq library
Content: genes bound by the factor in one published ChIP-seq study

Putative targets (1897):
PARP3, BCL7C, ZNF280D, H2AZ1, TUBA1B, LSM14A, GNPAT, FNDC3B, ANKRD24, ATP11A, YLPM1, ZBTB6, STT3A, RNF166, SMAD3, TEX22, PFN4, CENPM, RAB12, REXO2, USPL1, SP4, MOB1B, PTPN1, PNPLA6,
DHPS, CNOT4, AK3, CYC1, ISCA1, EZR, RAB1A, SDC4, MED22, RUSC2, LMF1, BUD31, TCF25, LRRC8A, ASS1, MAN1B1, FBXO30, ORMDL3, RAC1, TRIM59, MRPL44, GNB1, VMP1, EZH2, DNAJB1,
CFAP52, CHEK2, LRBA, RPS26, HNRNPC, ABHD4, RBKS, NEGR1, SEC31B, HARS1, ENTR1, PIM1, SMARCD1, MAP3K1, EHMT2, NFE2L2, METTL3, MTMR4, SOCS5, TMUB1, PHB2, AMPD2, ADD1, ALKBH5, GABARAP,
MRPS16, EIF5, MLXIP, EEF2K, GLOD4, EIF3A, PITPNC1, ZBTB40, TMEM41B, DDX5, NKAIN2, GPR180, DUT, NUP214, FOXP4, SPOP, QTRT1, LEMD2, FASTKD2, TAF12, TCP1, DGKZ, CDK12, SOX2, CBFA2T2,
MRPL16, BTBD10, PUM2, GLRX5, RPL14, CPE, NCAPH2, MTF2, ATG5, BCAT2, ANKS1A, TAPT1, AIG1, ALG1, SLC25A13, GLS, LAMTOR2, TOP2A, MEF2D, FOXO1, ADPRH, ATP7A, RPA2, TBC1D24, ECE2,
SND1, TMEM97, EIF3B, TAOK1, MEPCE, KCNMA1, YES1, ELF1, ABHD10, TM9SF2, MRPL1, NUP210, CHAF1B, BRD1, CTNNA3, CCNY, PSTK, JAK2, ZMAT5, PIP4P1, GPN3, PATZ1, IFT54, MTBP, DEPDC1B,
ALDH1A2, NCAN, POLR3B, HSF1, LAP3, BAP1, SMC4, GOLGA1, RFX1, RBBP6, XKR8, MAP2K4, IFT80, SSRP1, FYN, SPRED1, CLK4, POLR2B, MRPS18B, CSDE1, UBL4A, FDX1, COX15, RPS6KA6, RNF4,
CEP95, NDUFB5, VRK3, ENC1, USP12, TTC13, MTSS1, ACAD10, RFXANK, MTCH2, DEAF1, FBXO8, JRK, NANOG, POLG2, PLEKHA1, SLC31A2, DERL2, CDK7, HDHD2, LETM1, ABCF1, IER5L, ATP5F1D, HS6ST1,
CTNND1, SEC61B, SRGAP2, RPL19, PRKCSH, CISD1, UCHL3, IRF4, AURKA, SLC30A6, SLC20A1, LCORL, FABP3, GANAB, MARS1, ACOX1, PES1, TNK2, LDHA, TBC1D10B, MYCN, ENTPD6, TBP, HPS5, CHAC1,
ALDH7A1, CERS5, MBTD1, GRK4, RALGDS, TOM1L1, PSMG1, VPS36, ATP5MK, TLE6, MTHFSD, PSMA7, POU2F1, DRC9, NCOA5, SGO2, TEF, POLR2A, NUP50, MATR3, TIGD5, LSM3, SS18, BTAF1, TGIF2,
CCT3, SOCS3, PREPL, NPEPPS, KAT5, IPO8, CCPG1, TMC6, SLC25A3, POLDIP2, CREBL2, EDEM2, GCLC, RAF1, UBAC2, GIN1, HERPUD1, HLTF, EIF3K, TRIAP1, AZIN1, GPBP1L1, IMP4, CFDP1, GOLIM4,
MARK2, SERF2, TRIM25, SENP5, DCAF13, SERTAD2, WFS1, SRM, PIH1D1, RAB10, KDM1A, WDR59, CNOT2, NOL8, RHOT1, RAB3IL1, CCNG1, AGAP3, FARSA, PTCD2, ACO2, EPS15L1, STAM, TBC1D25, RABGGTB,
RHBDD3, MGLL, USP16, HCFC1, STX12, RUVBL2, EXOSC4, RYR2, DDX31, CLNS1A, LYRM4, AP1G2, UCKL1, XPNPEP3, SLC35E3, NT5DC3, EFHD2, IMPDH2, ARL6, HERC2, MAP2K5, DOHH, PIH1D2, LRRC58, ANKRD37,
NUP188, CRAT, NFS1, INSR, AMACR, ESF1, SLC25A27, PSMD5, SPATS2, ENTPD4, CAMK2D, DROSHA, ASXL2, CLINT1, MBTPS1, FIP1L1, FAM117B, SLC66A1, CHMP2A, CNIH4, AURKAIP1, FEN1, INTS3, TMEM65, WWP2,
METAP1, IPO13, XPNPEP1, NOC3L, TXNRD2, RGL2, TAF5, PSME3, IDI1, ARHGEF17, TAMALIN, MYH10, PTCD3, CALM3, TERT, RNF17, DARS2, OGA, RBM4, DDX42, CHRNA7, CYP39A1, CORO2B, TIMM23, PTMA,
PRR11, MRPL51, TAF5L, RCBTB1, LSM7, DSN1, UBE2B, HACL2, RPF2, POLR3E, RNFT2, PGD, TPR, MAST1, POU3F1, RFC1, ADSS2, STMN1, ATAD1, RPLP2, LNPK, STX16, ELK4, UBA52, MYO9B,
VPS54, UBE3B, MAGI1, PLEKHG3, ATP7B, CDV3, HHEX, SYF2, ENO1, PPIL4, EXOSC8, ATXN2, SEMA4G, NRF1, ZSWIM5, TUBGCP5, AGPAT5, PICALM, WDFY1, MSH6, TDRD1, ATL1, MNT, S100PBP, PSMA2,
E2F7, ARPC5L, FAF1, PTGES2, IQCK, HELZ, ZBTB1, SEPHS2, NCKAP1, HNRNPM, GZF1, CEP85, RCC2, B3GNT2, ERH, ZWILCH, RPS21, DISP3, CMTM4, YIPF3, TXNDC17, LRRC1, RERG, ZBTB9, MAPKAPK5,
ZFAND3, PHF21A, CDC20, DPH7, PDE8A, HARS2, AP1G1, ELP2, HNRNPLL, PHKB, FBLN1, HSPBAP1, DTYMK, HSD17B11, TNFAIP3, CNR1, GABPB1, NUDT3, NPM1, B4GALNT4, SESN1, MRPL12, EP300, NPTN, FOXJ3,
NDUFAB1, NMNAT1, INHBE, ZBTB26, FBXL9P, RNF167, TBC1D22A, SLC25A39, POLR1E, AP4B1, SUPT3H, MAP3K4, DLGAP4, HSP90AA1, ABCG1, SHC1, MRPS9, ETAA1, LSM2, NSD1, CLOCK, FOXM1, ARF6, HMGB2, FUT8,
UBTD1, CAPRIN2, GUK1, DBI, EIF4H, ABCC10, VAPA, FKBP2, COX18, RAB21, TRA2B, SIVA1, PRPF6, RIOK2, LEFTY1, TRIM23, RBBP8, GPAM, TAX1BP3, PPP6R1, ST3GAL1, BTG2, HSPE1, CHSY1, SELENOK,
IGSF9, CBR4, PARP2, HERC4, TOPORS, HMG20A, NPAT, AKAP9, CACYBP, NECTIN1, UBXN8, PHF5A, NAPG, CCDC124, TIA1, MPDU1, RCOR2, CLN3, RAB33B, ARID1A, RPS16, TFPT, FBXO45, FTSJ3, SPRED2,
NFATC2, MIPEP, UQCRH, ZNF496, RRAGC, CHERP, NR2F6, MRPS5, UBE2C, SAT1, HEATR3, ZDHHC5, PURB, RTN4R, FASTKD4, CKS2, COMMD10, NTAN1, RAN, PSEN1, PLIN3, TPP2, NAA15, ODF2, RRM1,
CNPY2, DPP9, ALDH3A2, NCK1, JMY, LMNB1, UBQLN4, UBL7, DNAJC2, TBC1D7, NASP, IFRD1, THOP1, ARPC4, RBM19, GMPPB, MAOA, SBNO1, ENO3, PPM1H, NAE1, ZDHHC16, MAF1, SRD5A3, UBE2Q2,
SFSWAP, ANO6, NUDCD3, NEK4, UBE2Q1, ECT2, MLF2, RNF126, PHACTR4, LIPE, ANKRA2, DBP, EIF5A2, TMEM43, SARAF, BCAP29, SLC27A3, SRFBP1, RPL13A, CMAS, MRPL43, NSUN3, RABGAP1, ZC3H8, RNMT,
NDUFB2, SRPRB, TTC4, NUP93, RIC8B, CEP57, ILK, CYP51A1, GFPT1, POP1, POLA2, PSMC2, PARP12, ERGIC3, CDK19, ANAPC10, ZZZ3, NEK2, JAGN1, UBE2N, CYB5B, CRKL, NSD3, MED26, DR1,
RPA1, METTL4, BAG4, WDR70, CRY1, RNF139, PPP4R3A, RAB24, KIN, MRPS2, ARRB2, SEC11A, DPAGT1, TMED2, PGGHG, FTH1, EIF4A1, TMX1, WIPI2, CCNI, DLG1, MRPS18A, MRPL41, MAP1LC3B, SLC7A5,
UBXN6, JMJD6, RANBP9, TRIM2, PHLDA1, NSF, SMAD7, UTP3, BZW1, ORC2, STIM2, HINFP, PSME4, OSGIN2, KRAS, SCAF11, DLC1, GABRA5, SLC25A32, KEAP1, RDX, HNRNPU, KCTD9, RAB8A, SYNRG,
HSPA9, TTLL12, PPP1R12A, DHRS13, PPM1L, DHRS1, UTP4, QTRT2, SAP30, PARP11, MCM3, PDLIM1, OSBPL1A, RARG, TWNK, NR1D1, SYNJ2, TTC19, MCM3AP, MLLT11, CCT6A, DAP, PXYLP1, IRF9, PRIM2,
SURF6, ERCC8, MACROH2A1, FOXA3, KLF15, SPATA1, SLC25A26, GLI2, PSMB3, GK5, TPX2, CD2BP2, DMAC2L, PIDD1, RPL35A, TBCB, MFSD11, SMNDC1, HIBADH, PIP4P2, KAT6A, HBP1, CHORDC1, PCNT, GOSR2,
IVNS1ABP, BRD9, LAMC1, RBM8A, PDXK, SGSM2, RPS20, RPAP1, LRRC14, PCK2, CYB561, MTERF3, GTF3C4, NUDCD2, EIF1B, NOC4L, DERL3, SRSF1, HNRNPA3, NOP2, IPO7, E2F1, TBL1X, WDHD1, GDPD1,
TAF15, GPBP1, GJC1, SOCS4, COQ4, MTRR, DLL4, MSI2, LENG8, TIMM9, FGFRL1, GOSR1, RFNG, KBTBD3, ME2, EID1, METTL2A, CDC73, OTUB1, APIP, LNPEP, GGPS1, SNRPG, ARL2, SEMA6A,
YBX1, FBXW2, VPS33B, ZFP64, RELA, ISCU, ESPL1, PBX3, FIZ1, PIK3R2, LFNG, FBL, PGM2L1, SNAI2, DNAJC16, PPA1, RNF185, FMNL3, SASS6, PRKACA, ALAD, BOLL, NUCKS1, CNOT9, RGL1,
MGAT2, NRBF2, CDC42EP3, MTMR12, RANBP2, TCL1A, HOXC13, ABCB4, CCDC134, BTBD1, ERLIN1, ATP6V1A, BCKDHA, HFM1, NDUFAF1, SLX1B, ASTE1, CACNG3, SSR1, TOMM40, PARD6B, CCNE2, USP1, GABPB2, DCUN1D5,
SCAF4, NUTF2, ATP5MC1, SMAP1, WTAP, MRPL45, EPHB3, NOL11, YY1, RPL41, TOMM34, MTDH, NAA30, TBL2, PLEKHF2, KMT5C, ZFP62, COIL, CYFIP1, ISG20L2, SPIN1, PIM3, NSUN2, SGTB, HSPA14,
KCMF1, TNFAIP1, CIZ1, DDX6, MRPL30, ARPC2, PARG, TRAM1, CHMP5, YWHAE, DICER1, EME1, AKAP12, DAAM1, LSM8, UBL3, SUZ12, MCFD2, MXD4, HES1, SYT5, STK16, MCOLN1, GRPEL2, HPS6,
VDAC1, ZC3H11A, KBTBD8, SRRM1, HDAC2, EXT2, LDB1, PSMB4, ACAD11, SLC2A6, MTOR, RNF20, PAXIP1, BNIP1, DNAJC11, CHCHD4, NUCLEOLIN, THEM4, EID2, NEURL1, MAPK7, MED17, USP15, SPAST, INTS2,
BAK1, GLG1, ACAA2, AKAP8L, ZFP41, PAM, TDRD3, MYBBP1A, SNX5, ZBED3, WNT9A, KHK, MITD1, CCAR1, CAMK2G, UBE2D3, SASH1, LIF, RPS29, FTO, RRM2, PABPC1, TPD52L2, STAT3, RECQL4,
ZBTB25, NIPSNAP1, PLD3, STAM2, CLASP1, ATF1, SCAP, BRWD1, RNF24, GNL3L, AP2M1, FKBP5, IGHMBP2, NUDT9, TDP2, SUMF1, USP28, RNPEPL1, ATP6V1H, B3GALNT2, TTC21B, HNRNPH3, GRN, TIPE1, SAV1,
DYRK1B, GTPBP6, RFC5, CATSPER2, SAE1, AVPI1, SUDS3, PCMT1, DYRK3, PRUNE1, NDOR1, PHOSPHO1, PDE4A, SOCS2, PMS2, PPP1R7, NCAPD2, SKIL, SUMO3, CETN3, RBBP4, LARGE1, TSSK6, PTDSS2, LDHB,
SLC26A2, PNPLA7, ZMYM6, KPNA1, COX5A, MACO1, RASGEF1C, CCT8, WWP1, TMEM44, GNPNAT1, SYNCRIP, ANKMY2, KIT, EIF2B1, ZBTB44, LIMS1, MAPK1, MGAT1, TIMM44, TM9SF3, ALDH6A1, ARHGDIA, DAZAP1, CFAP184,
AP2A2, C14orf39, TXLNA, SYPL2, DUS1L, BRD8, MYCL, MEF2A, ZBED4, SRSF10, NDUFS1, ANAPC7, TNPO3, NCAPD3, MRPL20, PHF8, MRPL52, IRS2, RBL1, RIBC1, PECR, SERBP1, NDUFA13, CLYBL, DNAJB9,
NCEH1, SLC9D1, ELOVL6, RARS2, PCGF6, CIAPIN1, CHMP7, POM121, ARHGEF7, B3GNT7, ADAM17, RBM4B, DOT1L, FBXO5, PSMC5, TRPC4AP, NCOA4, MCM4, ALG13, DDIT3, RND2, RPP38, IFT140, PHF7, MED21,
FOXH1, CBL, PPM1G, MCTS2, POLR3A, CCNJ, SSR4, DCP1A, SMC3, SETD1A, SCAMP5, DPYSL2, SCAND1, NUPR1, MBD1, PALS2, DAXX, BANP, SLC49A4, HNRNPUL1, DEF6, PREP, ELL, SMARCAD1, RIDA,
PPIF, MT1A, TSC1, WDR77, VDAC2, DCAF11, GLUD1, GPD1L, ADAR, PRKAB1, VWA2, INTS12, SCRIB, LSM1, SIL1, METTL6, XRCC5, MFAP3L, CDT1, C12orf57, VPS52, KLF16, DNTTIP2, KIF2A, SPESP1,
TTC21A, DIMT1, SOS1, MANF, GALNT11, NDUFB11, BRD3, ATRNL1, PIK3C3, LIG1, ACSL1, CLK2, FKBP3, AMFR, MDH1B, RAD17, STIL, CRELD1, SLC7A6OS, MOCS2, NPPB, DPH1, MYL4, SECISBP2, MAFG,
DENR, LRIG3, APEX1, MID1IP1, PPIA, PRSS50, SAFB2, MMAA, ABHD1, IFNAR1, MAPK9, KBTBD4, GCN1, IFT38, UBA1, FBXO36, PSPH, PLEKHA3, GNAZ, NOTCH2, BRD4, PKM, FNDC3A, UBE2S, MRM3,
FKBP6, RAB8B, FNBP4, FLCN, SUN2, DDX27, WAPL, RYBP, OSGEP, HDLBP, ACP5, TCP11, SNTB2, PCDHGA1, MOB4, LZIC, BAG6, KLF9, ZC3H14, SLC25A40, CDK9, ODC1, PLEKHG4, P4HA2, MORC3,
ERO1A, TAF9, IGFBP2, SLTM, ORAI1, BBC3, POLR2D, UBB, TRAPPC1, SMYD4, TBC1D1, ENOPH1, SMURF2, MAP3K10, RNF149, MAP3K9, TADA3, ARL3, ANP32B, INTS6, MRPL47, ST13, SLC25A28, PRDX4, TOMM7,
PFDN5, GLRX3, SAP25, GTF3C2, PPIL3, LRRC40, ZNRF2, WDR6, YIF1A, ATPAF2, TBC1D17, CDH1, EMC4, PCBP1, ADH5, SLC1A4, SUMO2, GGNBP1, CDKN2AIP, TBK1, YPEL1, PSAT1, CTCF, FOSL2, DYNC2I2,
MTFR1, ZFP3, LRRC2, AHI1, ITPR3, MRPL9, CDC42BPB, MRPL49, SNX17, ABCF3, ZDHHC3, CRY2, SRSF2, NUP58, RO60, ARID4A, RHPN2, DPP8, DCAKD, RNF13, RAD51AP1, G3BP1, LRRC41, COMMD5, DDX49,
HIF1A, ING5, LSM11, HIP1, STAG3, SMARCA4, ATP6V0D1, HERPUD2, CCNL2, DDX3X, USP4, PA2G4, SVIL, DNAAF19, HAUS2, SGTA, SLC44A1, XPO6, WIPF2, NDUFS7, NIPSNAP3A, ZFP36L2, MAP4K3, MAT2B, MRM2,
TUBD1, CSTF2, KPNA3, EIF4G1, GMCL1, RASAL2, ERCC6, GIPC1, SURF1, CTBS, ZDHHC21, FBXO22, MTG1, B4GALT1, MBOAT2, BTG3, WDR4, GTF2F2, ZFC3H1, ITPR1, UBE3A, PPIG, GPS1, H3-3A, LSG1,
EIF4A2, NFAT5, NCBP2, GLS2, TRPM7, LARP1B, NSL1, LRRFIP1, SP1, GTPBP4, CDC123, METAP2, TMCO1, TATDN2, STK40, NAA38, MVD, SLC39A13, CC2D1A, DGAT2, STK10, CLPP, EIF4G2, CYB5R2, SLC30A1,
THOC1, CTBP2, EIF2S1, SGO1, SLC16A13, GADD45G, SLBP, MORF4L2, ZDHHC12, SAP18, ZDHHC23, PHLDA3, AFG2A, SNRPA1, G3BP2, NCDN, TMEM169, IRAK1BP1, IP6K1, COG8, MT3, ALG6, GOLGA2, PBRM1, PTBP1,
MRPL13, ZPBP2, YARS1, PRDX2, AP3M1, SART3, UBE2I, IDUA, BOLA2, EIF3D, CCDC59, KDSR, ATXN3, DDB1, CDK16, BLOC1S3, CCDC14, NPHP4, TRAPPC5, GNPTAB, NUP133, CRTC1, MAP2K6, FBXL18, IFT20,
XPO5, FKTN, ARRDC1, PRDX5, PER1, NHLRC2, LRSAM1, HS2ST1, THAP2, DNAJB11, RPL9, RAD51C, SLC38A12, SYPL1, CLCN3, ATF7, HAT1, TAF8, ZFYVE16, CDK13, CLPTM1L, THAP11, SLC33A1, PITPNB, MAT2A,
CENPL, XRN2, SLC25A16, CRYZ, HDGF, CDIPT, CITED2, ANXA7, DDX28, PITRM1, ACRBP, QRICH1, TANC1, GNAO1, H2BC6, KIF15, CALM1, PDAP1, XPOT, RNF121, RAD23B, CNNM1, XKR5, ELOVL4, MBOAT7,
LRRC59, ULK2, NAPA, ITGB3BP, ARL6IP1, SMCR8, SORL1, KIF20A, SLC35E1, ATP5MG, REV3L, PHYH, MRPL32, BTBD9, MRE11, POP7, NCOR1, RXRB, TOMM20, KDM4C, TRIP6, NRROS, PCNA, SMG5, APBA1,
ZMYND19, PPP1R10, PHF12, ATG4B, PSPC1, ORC6, PLXNB1, ECHDC1, CALM2, PELP1, ATP6V1D, PCNP, PTP4A1, TRAPPC10, LEMD3, GDAP2, ANP32E, EXOC8, SMC1A, USP6NL, DNAJA3, DSTYK, KLHDC4, SC5D, VPS26B,
PAICS, FGD4, PRPF3, GYS1, GPR19, WIPF1, WAC, ABCD3, CCNC, MXD3, PFN1, MIX23, SENP1, ENAH, HAGH, RWDD1, ZFP57, FIGNL1, PSMC1, TENM1, NUP62, LYST, BIRC5, ATXN7L1, PRPF38A,
LRRC8D, PLEKHJ1, CTDP1, GLRX2, VPS18, FN1, UNC45A, CLTC, RRP9, GTF2IRD2, HNRNPK, CCNF, PTPRS, USP10, ANKRD11, PRKAR2A, PLSCR3, TIMM10, ZKSCAN2, TTC14, RPL38, POLH, TACC1, GNL2, CCNA2,
P2RY2, HNRNPUL2, AZI2, CDK8, OGDHL, TCF15, TBCC, ACOT7, ADGRV1, UCHL5, CCNE1, GGA3, REV1, LRP6, FADS2, BRAP, ELP1, ZBTB12, OCIAD1, ESRRA, NPR1, POLR2I, TMEM132A, ABCA1, SLC30A7,
LYPLA1, NME3, REEP3, GPC2, ADK, GBA2, AMMECR1L, TSN, CNOT3, UBE2D2, OGT, NEIL2, COPE, RRAGB, AMDHD2, RPS11, HMGCR, SUPV3L1, MAX, PNRC2, TMEM42, SNAPC4, SNX18, FBXL5, GCLM,
STXBP4, HMOX1, COPG1, COQ9, PARK7, MBD6, SNX8, TYMS, THUMPD3, APBB3, HRAS, XPC, ZC3H13, P4HB, USP42, APPL1, JUNB, ZBTB37, DPH5, EHD1, ALDH18A1, MLLT1, RABL3, TLK1, TOP1,
ABCC1, SPAG5, NEK11, RPS28, SLC12A9, KCTD20, EPRS1, ASB7, TFRC, CBX5, PPCS, AARS1, GTF2H3, CDC42SE1, UHRF2, PPP4R3B, SLC17A5, DEDD, SLC10A7, CENPQ, TXNDC11, SNAI3, SLC39A6, OGG1, HAUS1,
GTF2A1, NANOS1, PER2, TBCEL, ZNF148, FOXRED2, ROM1, KDM3A, RPL3, HYOU1, ATP6V1G2, TRIM26, GPR176, TSEN34, CWF19L2, SDF4, MLLT10, B4GALT4, ARPC1A, MRPL18, SNAI1, RAP1GDS1, RNF32, STK31, ACTR2,
LIG3, GAN, MANEA, PXK, NARF, ZFR, IPPK, NDUFA7, ADIPOR1, SRRT, DYNLL1, CKAP4, HNRNPDL, UBTD2, DDAH1, MKRN1, LIAS, PGAM1, NIP7, NOL7, DHX33, UBXN2A, TAS1R1, NFKBIL1, SLC19A1,
MAPT, MMS19, NMRAL1, SENP3, NKIRAS1, CYB561A3, NID2, PIGW, AP4M1, SEC24C, PURA, MRPL21, EIF2B3, CARMIL1, STX4, HORMAD1, UBE2E3, ADPRS, KNTC1, TRMT2A, EIF5A, RAD1, WIPI1, TFB1M, GADD45GIP1,
DDX20, ANKRD12, TOR1AIP2, MAP2K7, CENPP, RAB30, GPT2, U2AF1, RPS4X, NF2, CSTF1, BRCA2, CPXM1, SRSF3, WDR27, MCM8, NOP10, GFM2, TSLIG1, DTX4, KLHL7, SLC16A1, LRRC57, NAT9, WDR53,
ZCCHC7, PPP2CB, ZZEF1, DHX29, CENPU, ADNP, CIB1, USO1, BRPF1, XRCC4, CD2AP, ARL6IP6, COMMD9, PALS1, RIOX2, DNAJC1, GGNBP2, PLA2G6, AHRR, OXR1, RALY, DNA2, MFAP3, TXNRD1, SH3BP5L,
SNAPC5, NNT, ANKRD17, SH2B2, JAM2, CCNB1, PIGV, MKS1, CHST12, NOTCH1, NUF2, RING1, BPTF, RIF1, PYCR1, COG4, UGP2, CHUK, EPM2AIP1, CAMLG, PARP1, KLHL12, OXNAD1, TUFM, SLC12A8,
RAD18, TMEM167A, RNF130, TRIP12, GTF3C3, SEC61A1, PISD, ODAD4, STARD6, SNN, UBC, SUGP2, ZFP90, HDAC3, CCDC126, KHDRBS1, ACOT13, TXNDC9, UBA5, ACAP3, G6PC3, CUL3, PDHB, OPA3, SLC15A4,
ARID4B, POLE, UBFD1, SLC35B1, CDKL3, PTPRG, PPP1R15B, TRAF7, CCDC18, DHX35, SOD1, BSG, PUS1, ETFA, SH2B3, RASSF1, PIGP, CEP68, MBD2, SRRM2, MSH2, RAB7A, ALYREF, SRP19, PAPOLA,
MCPH1, OSTM1, STAG1, TBC1D2, SLC25A1, ESYT1, LRRC42, FCHSD2, PPP4C, XBP1, DHX9, ASPSCR1, PRPF31, TCEA2, KSR1, CEP76, GTF2H1, LMLN, CAPZA2, NFXL1, VAC14, NCOA1, KCTD5, CDC14B, ERO1B,
MPHOSPH10, AGAP1, DPY19L4, ADRM1, NMT2, ABCA3, MYCBP, YRDC, XPO4, LRRC8B, SLC7A7, RAB5A, ALG5, UBR5, CARM1, ITPRID2, PIGG, OSBPL8, ATF2, SET, APBB2, MRPS27
